iModulon: SG_7 iModulon
Species: Mycobacterium tuberculosis H37Rv
Database: iModulonDB, dataset modulome
Function: Single Gene iModulon 7
Category: Single Gene
Overlap with the known regulon: precision 0%, recall 0%
Method: independent component analysis of an RNA expression compendium
Expression variance explained: 0.07%

Member genes:
- Rv1119c: hypothetical protein [Signal transduction mechanisms]
